trabecula morphogenesis (GO:0061383)
Mus musculus, miEAA, GO Annotations indirect mature

microRNAs (4):
mmu-miR-124-3p, mmu-miR-133a-3p, mmu-miR-155-5p, mmu-miR-31-5p
